Organism: Mus musculus
Source: Mouse Genome Informatics, Mammalian Phenotype annotations of single-gene genotypes

Genes whose perturbation gives this phenotype (13):
- Npm1 (nucleophosmin 1): Npm1<tm1Ppp>/Npm1<tm1Ppp> PMID:16007073
- Otx2 (orthodenticle homeobox 2): Otx2<tm1Sla>/Otx2<tm1Sla> PMID:8565836; Otx2<tm1Sia>/Otx2<tm1Sia> PMID:7590242; Otx2<tm1Pas>/Otx2<tm1Pas> PMID:7588062; 3 more
- Ptch1 (patched 1): Ptch1<tm1.1Bjw>/Ptch1<tm1.1Bjw> PMID:12872247
- Rax (retina and anterior neural fold homeobox): Rax<tm1Mjam>/Rax<tm1Mjam> PMID:9177348
- Lhx1 (LIM homeobox protein 1): Lhx1<tm1Bhr>/Lhx1<tm1Bhr> PMID:7700351; Lhx1<tm3.1Bhr>/Lhx1<tm3.1Bhr> PMID:10862151
- Folr1 (folate receptor alpha): Folr1<tm1Fnn>/Folr1<tm1Fnn> PMID:10508523
- Ssbp3 (single-stranded DNA binding protein 3): Ssbp3<Gt(XB276)Byg>/Ssbp3<Gt(XB276)Byg> PMID:16864769
- Axin1 (axin 1): Axin1<Fu-Tg1>/Axin1<Fu-Tg1> PMID:8536979
- Pdpk1 (3-phosphoinositide dependent protein kinase 1): Pdpk1<tm1.2Mlw>/Pdpk1<tm1.2Mlw> PMID:12110585
- Nodal (nodal growth differentiation factor): Nodal<TgR(MPSVNeo)413.dRob>/Nodal<tm4Rob> PMID:12842913
- Apc (APC, WNT signaling pathway regulator): Apc<tm3Mmt>/Apc<tm3Mmt> PMID:12645927; Apc<Min>/Apc<tm1Tno> PMID:20084116; Apc<tm1.1Tno>/Apc<tm1Tno> PMID:20084116
- Smad5 (SMAD family member 5): Smad5<tm1Cxd>/Smad5<tm1Cxd> PMID:10079220
- Hhex (hematopoietically expressed homeobox): Hhex<tm1Rbe>/Hhex<tm1Rbe> PMID:10804184

Phenotype: absent forebrain
absence of the anterior of the three primary divisions of the developing chordate brain or the corresponding part of the adult brain (in vertebrates, includes especially the cerebral hemispheres, the thalamus, and the hypothalamus and especially in higher vertebrates is the main control center for sensory and associative information processing, visceral functions, and voluntary motor functions)
Identifier: MP:0012136
Synonyms: absent prosencephalon; forebrain agenesis; missing forebrain; missing prosencephalon; prosencephalon agenesis
Parent terms: is a abnormal forebrain morphology
